bilirubin transmembrane transporter activity
Mus musculus, Gene Ontology annotations

Enables the transfer of bilirubin from one side of a membrane to the other. Bilirubin is a linear tetrapyrrole produced in the reticuloendothelial system from biliverdin and transported to the liver as a complex with serum albumin. In the liver, bilirubin is converted to bilirubin bisglucuronide, which is excreted in the bile.

Identifier: GO:0015127
Parent terms: is a dicarboxylic acid transmembrane transporter activity
Aspect: molecular function
Evidence codes: IEA electronic annotation; ISO sequence orthology

Genes annotated directly (1):
- Abcc2 (ATP-binding cassette, sub-family C member 2): enables, ISO; IEA
